TOPORS (TOP1 binding arginine/serine rich protein, E3 ubiquitin ligase)
Homo sapiens, ChEA3 tissue library, osteoblast

Content: genes co-expressed with the factor in samples of this tissue

Co-expressed genes (300):
RLIM, RICTOR, ZNF484, MIER1, DENND4A, RO60, FRS2, VCPIP1, ZBTB41, ZNF644, ATMIN, ZNF845, MYO1E, ZXDB, GPATCH2, SLC39A9, TMEM33, RNF169, USP9X, MAP2K4, ZBTB33, ERCC6L2, RB1CC1, MED13, PYGO1,
CSNK1G1, SLC30A7, PPP1R2, PIK3C2A, CNOT2, TRIM33, WASHC4, KDM5A, MIER3, MGA, ZNF148, GDAP2, MORC3, ZNF782, DENND1B, USP15, FAM151B, FBXO38, TDRD3, REST, BIRC6, RLF, DDX6, CSNK1G3, BRWD1,
PAFAH1B2, ZNF587B, TMX2P1, FASTKD2, PPP6R3, CAND1, FOXN2, DMXL1, AL109923.1, ZMYM4, ASB7, CCNT1, MIB1, ZNF805, ATL3, TRAPPC8, ZZZ3, RANBP2, KIAA0825, ZNF776, DENND4C, APLF, TMEM135, SETX, SBNO1,
ATG2B, NUFIP2, ZBED6, AC092881.1, STXBP5, CHIC1, ZSCAN31, KLHL11, ZNF652, SNX13, ARHGAP12, ZNF586, INO80D, FBXO28, ATF2, WDR36, LIN7C, PAPOLG, RPS6KC1, CHD1, BNIP2, ZFX, ARL5A, RIMKLBP2, USP34,
KLF12, DIS3, PWWP2A, CEP350, ABHD17B, LDHAL6B, CUL5, CACUL1, ZNF286A, ZYG11B, AKAP9, ZNF813, ZNF407, RAP2A, PARG, ZNF451, HAPSTR1, TAOK1, NOTCH2NLA, JMJD1C, INSIG1, ARFGEF1, TBK1, GAPVD1, LARP1B,
WDR7, ZNF800, POLK, SCAMP1, AC000367.1, UBE2W, EPC1, USP32, ERBIN, CYP20A1, MICU3, UBE3A, BLTP1, ZNF254, GCSAML, BACH1, CMTM6, ASAH2B, TMTC3, OPA1, XRN1, TPP2, LMBR1, TECRL, ANKRD12,
RC3H1, ANKAR, DSE, MCPH1, STX17, UBR5, FNIP1, MKLN1, CEP85L, STRN, ANKRD36C, ADGB, TCP11L2, BLTP3B, CCDC144CP, LRBA, EPC2, SAMTOR, RSBN1, ATAD2B, ZNF772, SWT1, NBAS, RP11-1264N5.1, ZNF292,
CCDC7, STXBP4, RP11-71C5.2, PELI2, RP11-484L7.2, ZNF638, TANGO6, LNPEP, PTPN14, VPS13C, DYNAP, DSEL, EML4, RP11-274B21.1, LRRC58, ACAP2, USP24, TULP4, REPS1, TUT7, ZNF221, RESF1, BAG4, ACOX1, FOXP1,
RP11-792A8.3, RP11-113D6.10, HECA, ZNF227, PHF3, RBM15, AC004076.9, COP1, ARMCX5, METTL25, CARNMT1, SHPRH, TRPM7, SMG1P1, CCDC171, LINS1, DMXL2, TBL1XR1, USF3, RBM12, ZBTB20, CRNKL1, OTULIN, ARID2, PRDM5,
UBR2, HECTD1, OSBPL8, ARFGEF2, ZNF398, TMED8, ZNF417, APPBP2, USP45, OR7E2P, ZMYM1, RBM27, SLC71A1, SMG1P3, KLHL8, ZNF141, SKIC3, RP11-157K17.5, HIPK3, RNF180, FBXW11, SHOC1, MYO9A, TRIM13, SOCS5,
ZCCHC7, EPM2AIP1, PTAR1, ZBTB6, RP11-578F21.1, HSPD1P11, TRIP12, SATB2, NCOA4, RIF1, SAYSD1, SLC4A7, ITCH, CPSF2, AFF4, HLA-DPB2, OR7E13P, RP11-272L13.4, BBS9, DYNC2H1, RP11-462D18.2, TMLHE, ATE1, PHF20L1, GPATCH2L,
ANKRD36, RP11-613M10.8, TMEM161B, UBE4A, DNAJC13, VMA21, THADA, CAPRIN1, RP11-3K24.3, PALS2, ZNF91, ZNF717, RBMS3, ANGPTL3, GAN, LIFR, RP11-453N18.1, UBR1, KCNJ13, DDX18P1, BICC1, RP11-201O14.1, PIGB, ILF2P1, ZNF624
